GO term: microtubule plus-end directed mitotic chromosome migration
Species: Macaca mulatta
Database: Gene Ontology annotations
Description: The cell cycle process in which chromosomes that are laterally attached to one or more mitotic spindle microtubules migrate towards the spindle equator via plus-end-directed movement along the microtubules. This process is part of mitotic metaphase plate congression.
Identifier: GO:0099606
Synonyms: plus-end directed chromosome gliding
Parent terms: is a microtubule-based movement; is a chromosome localization; is a establishment of localization in cell; is a establishment of organelle localization; is a mitotic cell cycle process; part of mitotic metaphase chromosome alignment
Aspect: biological process
Evidence codes: IEA electronic annotation

Genes annotated directly (1):
- CENPE (centromere protein E): involved in, IEA
